Gene set: eclampsia
Species: Homo sapiens
Database: Harmonizome dataset GeneRIF Biological Term Annotations
Description: A pre-eclampsia characterized by the presence of seizures. (Human Disease Ontology, DOID_13593)
Set type: biological term
Association: gene-biological term associations from literature-supported statements describing functions of genes
Measurement: association by literature curation

Genes (11):
- AGT (angiotensinogen)
- AGTR1 (angiotensin II receptor type 1)
- CYP11B2 (cytochrome P450 family 11 subfamily B member 2)
- ENG (endoglin)
- EPHX1 (epoxide hydrolase 1)
- FLT1 (fms related receptor tyrosine kinase 1)
- IFNG (interferon gamma)
- IFNGR2 (interferon gamma receptor 2)
- KDR (kinase insert domain receptor)
- NOS3 (nitric oxide synthase 3)
- PGF (placental growth factor)
